# piperazines

Organism: Homo sapiens
Source: Harmonizome dataset Phosphosite Textmining Biological Term Annotations
Set type: biological term
Association: protein-biological term associations by occurrence of biological term in abstracts of publications describing phosphosite on protein
Measurement: association by text-mining

Genes (81):
ABI1, ABL1, AKT1, AQP2, ATM, ATR, AURKA, AURKB, BAD, BCL2, BCR, CAMK2A, CAMK2B, CASP9, CDCA8, CDK2, CEBPA, CHEK1, CHEK2, CRKL, CTNNB1, DLG4, DOK2, EEF2, EGFR,
FLI1, FLT3, FOXO3, GRIA1, GSK3A, GSK3B, H2AX, H3C1, HSP90AB1, INPPL1, JAK2, KIT, LATS2, LGALS3, MAPK1, MAPK14, MAPK3, MAPK8, MCL1, MDM4, MET, MTOR, NBN, NFAT5, OPRD1,
PDGFRB, POLR2A, PPP1R13L, PPP2CA, PRKCA, RAD9A, RHO, RPS6, RPS6KB1, SELP, SFN, SGK1, SLC6A3, SPTLC1, SRC, STAT1, STAT3, STAT5A, STAT5B, TACC3, TNK2, TOP2A, TP53, TP63, TRIM28,
TRPC6, VAV1, WASF3, WWOX, YAP1, ZAP70
